# T53-Cortex Female 2W

Organism: Rattus norvegicus
Source: Enrichr library MoTrPAC 2023
Set type: genes responding to endurance training in rat tissues
Resource: https://motrpac-data.org/

Up-regulated or higher (8):
Ecm2 Gga2 Palm2akap2 Parm1 Pklr Robo4 Tenm2 Zfp84

Down-regulated or lower (5):
AABR07045632.1 Mboat7 Rapgef4 Prss12 AABR07020815.1
